Organism: Arabidopsis thaliana
Source: UniBind robust binding sites (part 1 of 2)
Method: ChIP-seq peaks with a well-placed motif match, within 1000 bases of a transcription start site

Genes with a site, most supported first (4753):
UMAMIT28, CIPK9, MIR165a, AT1G01260, AT1G01300, AT1G01305, UGT72B3, TBL25, LEA14, AT1G01490, AT1G01630, AT1G01830, AT1G01840, AT1G01880, AT1G01890, SBTI1.1, AT1G02080, NAC003, AT1G02270, AT1G02290, AT1G02300, AT1G02305, AT1G04097, MAN1, AT1G02320,
AT1G02360, AT1G02370, GPAT2, NIMIN1, AT1G02610, GATL5, AT1G02810, AT1G02890, SPI, AT1G03210, AT1G03220, AT1G03290, ATDUF1, DBE1, AT1G03520, AT1G03650, AT1G03660, AT1G03740, GRXS13, AT1G04140, CRY2, CKL13, AT1G04445, AT1G04490, TPR4,
AT1G04540, AT1G04570, AT1G04780, AT1G04790, AT1G04830, AT1G05136, AT1G04337, AT1G05240, ZIP5, UGT75B1, AT1G05650, AT1G05870, AT1G06000, AT1G06010, STO, AT1G06045, AT1G06070, SKIP16, AT1G06120, ORA59, CLE3, AT1G04453, ARA-2, AT1G06475, AT1G06840,
EXO70B2, SLP1, AT1G07100, MAPKKK13, AT1G07210, NPC1, UGT71C5, AT1G07520, AT1G04603, AT1G07590, MT1A, AT1G07650, AT1G04623, AT1G07728, AT1G07885, APX1, LBD1, AT1G07901, AT1G07902, NF-YC10, AT1G07985, GATA11, AT1G08180, VPS41, AXS2,
AT1G08230, AT1G08240, TIL1, SYP111, AT1G08590, THA1, AT1G08670, ZIGA4, H2AXA, AT1G08890, AT1G08910, AT1G08985, PGSIP5, AT1G09310, GolS3, PIF3, MYB61, GLP5, XBCP3, AT1G10090, AT1G04763, AT1G10110, AT1G10225, AT1G10410, AT1G04803,
AT1G10530, PUB18, PGP10, AT1G10682, AT1G04823, TIF3H1, AT1G10850, AT1G11210, AT1G11370, AT1G04847, AT1G11410, ELP, RFL1, AT1G12310, AT1G12380, AT1G12411, AT1G12500, AT1G12530, PEPKR1, PP2-A12, RBL6, AT1G12760, UGE1, AFB3, RSH2,
AT1G12960, PIRL3, CYP71B2, CYP71B28, CYP71B29, CYP71B7, AT1G05023, PGL1, AT1G13825, PAP2, AT1G13910, AT1G13930, GN, AT1G14010, AT1G14020, AT1G14040, AT1G05053, AT1G14185, AT1G14210, SBH2, APK2A, IQD28, AT1G05093, AT1G14460, AT1G14470,
PER4, AT1G14580, PAP3, AT1G14710, AT1G14780, MAP70-4, AT1G05127, PCR2, PCR1, AT1G14960, AT1G14990, scpl50, AT1G05137, AT1G15002, AT1G15010, AT1G15090, ABCG35, AT1G15250, AT1G15260, MBD10, AT1G15350, AT1G15400, BOR4, AT1G15470, ATNTT2,
AT1G05177, CCR1, WAKL4, AT1G16850, AT1G16860, AT1G17080, UBP15, CAT8, AT1G17345, HAB2, AT1G17630, ATB BETA, VPS46.1, AT1G05317, AT1G17830, AT1G17970, E12A11, AT1G18290, AT1G18470, AT1G18550, AT1G18560, MYB51, PSP, ICS2, ARF19,
AT1G05483, AT1G05487, AT1G19230, PARVUS, AT1G19330, AT1G19340, AT1G19450, AT1G19490, AT1G19530, AT1G05507, BEL10, AT1G05533, EXPA11, AT1G20250, VAB3, AT1G20310, ASG5, AT1G05607, TMT1, IGMT1, MIR5999, AT1G05633, IGMT4, AT1G21326, GLTP2,
SKP2A, AT1G21420, YUC11, SCL1, AT1G21470, AT1G21520, AT1G05683, AT1G21660, AT1G21670, AT1G21730, PIP5K1, TGA3, AT1G22100, AT1G22110, AT1G22190, UGT85A5, UGT85A1, AT1G22550, RABG3B, AT1G22810, AT1G22830, HIPP22, AT1G23050, MDP40, AT1G23970,
AT1G23985, AT1G05843, AT1G23980, AT1G24130, AT1G24160, AT1G24440, AT1G05937, AT1G25230, CLE43, AT1G05967, KCS5, AT1G25500, SOG1, PERK10, AT1G26190, AT1G26800, AT1G06037, AT1G26920, KDR, AtHB23, AT1G27030, AT1G27120, AT1G06057, AT1G27290, NTF2A,
HK3, AT1G27330, LCR, AT1G27420, IRX9-L, AT1G27670, ATCSA-1, DPL1, BBX13, AT1G06123, AT1G28100, GH3.17, AT1G28160, AT1G06127, AT1G28280, DYL1, AT1G28375, HSL1, GRX480, SYP61, AT1G28570, AT1G28580, AT1G28590, AT1G28610, AT1G28660,
AT1G06197, AT1G06203, AT1G29025, AT1G29120, CIPK18, AT1G29240, WRKY65, AT1G29430, AT1G29435, AT1G29500, AT1G29670, NUDX25, AT1G30170, CIPK23, AT1G30320, AT1G30350, DLAH, PSAK, AT1G30690, AT1G30820, AT1G06373, VSR6, KUP10, AT1G31150, AT1G06413,
KUF1, MIR404, AT1G31410, FEI1, AT1G31760, AT1G31780, PUT1, AT1G31850, BRX, XLG3, AT1G06473, AT1G06483, AT1G32190, MYC2, AT1G06607, AT1G32930, AT1G33415, AT1G33420, ADR1, AT1G33590, AT1G06717, OHP2, EPF2, AT1G34420, AT1G34630,
AT1G35150, GF14 PHI, AT1G35250, AT1G35430, AT1G35560, AT1G35614, AT1G06913, AT1G35617, PUM10, AT1G35780, RAP2.6, AT1G44160, ALDH3H1, PUP11, AT1G45015, RD21A, AT1G47480, RBP47C, CIPK17, AT1G48280, JAZ4, AT1G48540, AT1G48670, AT1G48690, AT1G48698,
AT1G07503, AT1G48953, AT1G49000, AT1G49032, WNK7, AT1G49200, AT1G49210, AT1G49225, ACT8, AT1G49500, AT1G49590, AT1G07573, AT1G50290, AT1G50590, AT1G50660, AT1G50750, HTA10, bHLH115, FBH3, Y14, AT1G51550, 4CL1, AT1G51805, AT1G52000, AT1G07787,
RABG3d, AT1G52325, AT1G52330, AT1G52540, AT1G52710, AT1G52720, AT1G52750, AT1G52780, NAM, AT1G52905, SPA4, AT1G53180, AT1G53210, TCP3, DJ1B, AT1G53282, AT1G53340, AT1G53380, AT1G53400, AT1G53430, MUM4, GLY3, AT1G53690, AT1G53780, PME1,
GLIP5, AT1G54010, UBP1A, AT1G54120, ATG12A, AT1G54500, NEK1, AT1G54520, AT1G07977, AT1G54670, AT1G54680, AT1G54740, AT1G54920, AT1G55000, FRUCT5, AT1G55260, AT1G55270, AT1G55430, AT1G55450, AT1G55460, AT1G55917, SERAT2;1, AT1G56000, AT1G56140, AT1G56145,
AT1G56150, AT1G56230, AT1G56700, AT1G57980, PUP18, ATP-PRT1, AT1G58110, MSL3, EMB1674, AT1G08213, AT1G08217, HEMA1, AT1G58460, RXW8, BPEp, AT1G59865, PEN3, AT1G59910, AT1G08297, AT1G60060, TPS10, PUB19, CB5LP, AT1G60670, NIK3,
MEE9, SNRK2.10, AT1G61050, AT1G61100, AT1G61180, AT1G61667, AT1G61670, AT1G61750, MIR171c, AT1G62045, AT1G62050, PTR6, AT1G08533, NOGC1, AT1G62660, AT1G62760, AT1G08563, AT1G08567, ASP4, AT1G62870, AT1G63010, AT1G63130, AT1G08613, MURE, SPPL2,
YDA, AT1G63850, AT1G08643, AT1G63855, TOPP3, MAKR2, AT1G64180, AT1G64460, ENODL8, AT1G64710, AGL23, AT1G08753, NPQ7, AT1G65830, AT1G65845, AT1G65850, AAE12, AT1G65920, GAD2, AT1G65985, AT1G66190, GSR2, ATX1, BGLU22, RGL1,
AT1G66450, MIR163, AT1G66940, ZFP6, AT1G67105, AT1G08907, MIR414, LINC1, AT1G67325, AT1G67330, REV3, AT1G67900, AT1G08983, AT1G68350, AT1G68410, AT1G68420, AT1G68440, AT1G68620, AT1G09007, TADA, CLE12, AT1G68820, RTFL15, AT1G09047, CRC,
AFP1, RPK1, CLE10, CM3, ELF5A-3, AT1G09057, AT1G69570, SBH1, WRKY36, AT1G69900, AT1G70100, AT1G70160, AT1G70200, AT1G09147, AT1G09163, SPDS2, AT1G70550, TAA1, TIFY7, AT1G70900, DEP, HB18, AT1G70990, AT1G71015, GDPD4,
U5.12, AT1G71360, PAB5, AT1G71866, AT1G09277, AT1G09283, AT1G72010, dNK, TFIIIA, AT1G72130, AT1G72200, AT1G72250, AT1G72420, AT1G72510, AT1G09327, AT1G72600, GER1, AT1G72620, ELF4-L2, AT1G09337, AT1G72780, AT1G72790, AT1G72810, AT1G72880, AT1G72890,
AT1G09353, AT1G72940, AT1G09363, AT1G73020, VPS46.2, PEPR1, AT1G73120, AT1G73130, AT1G73170, AT1G73210, RABA6a, AT1G73655, AT1G73660, ALPHA DOX2, AT1G74035, AT1G74360, MYB95, AT1G09493, AT1G74790, AT1G74940, ARC3, LPAT4, AT1G75360, BLH3, AT1G75460,
AVA-P4, ARAC5, AT1G76065, AT1G76070, PETE1, AT1G76210, AT1G76220, AT1G76240, AT1G76350, AT1G09623, AT1G76360, AT1G76380, PUB43, AT1G76480, HMG1, CP12-3, AT1G76570, AT1G09633, AT1G76590, AT1G76728, GT2, AT1G09697, AT1G76980, AT1G77290, EFS,
BGAL16, AT1G77420, AT1G09733, NAC032, AT1G77480, TAPX, LACS9, LAX3, AT1G77750, AT1G77780, AT1G77790, AT1G77800, AT1G09767, TGA7, AT1G09773, AT1G78040, AT1G78170, AT1G78230, AT1G09803, SNRK2-8, AT1G78410, AT1G78480, CYP708A3, AT1G78560, RHM1,
TPS1, LZF1, GGH3, GGH2, BEH4, LSH7, AT1G78830, AT1G78850, AT1G78880, AT1G78890, LUP1, AT1G79060, AT1G79090, AT1G79100, AT1G79130, ECT8, NUA, AT1G79290, AT1G79300, MC7, RGLG4, OCT5, GAPCP-1, AT1G79570, SYP52,
AT1G79630, ROPGEF12, AT1G79870, BAC2, AT1G79910, AT1G80180, BRCC36A, DGR1, MOT2, AT1G80315, GA3OX2, AT1G80380, AT1G09977, AT1G80520, AT1G80530, AT1G80850, AT1G80870, J8, AT1G09997, AT1G80970, AT2G01300, At17.1, PIN4, AT2G01422, MLP329,
AT2G04005, AT2G01540, RGA1, AT2G04015, PDLP6, AT2G01810, WOL, PAP8, AT2G01900, ATMAP65-6, SGR5, PSKR1, AT2G02680, AT2G02780, APK2B, AT2G04335, AT2G04355, AT2G02960, RNS1, AT2G04505, AT2G03350, AT2G03370, AT2G03380, QUL2, AT2G03550,
SPR1, AT2G04545, AT2G04705, AT2G04680, AT2G04690, AT2G05160, GRP-3, AT2G05075, AT2G05085, MIR396a, AT2G14045, AT2G14520, AT2G06365, AT2G15320, AT2G15580, OTP51, MEE14, AT2G15950, AT2G15960, COR413-PM1, AT2G06595, KCS9, AT2G06605, BLH7, AT2G16405,
AT2G06635, AT2G16980, AT2G06835, AT2G06855, AT2G06865, AT2G17295, AT2G17300, NTRA, PIRL5, AT2G06945, AT2G06955, AT2G07005, AT2G17600, STY8, AT2G17760, AT2G18010, bZIP2, AT2G18210, AT2G18310, AT2G18320, AT2G18540, AT2G18630, MEE16, AT2G18735, AT2G18740,
PHYB, AT2G18940, HPT1, AT2G19130, CDA1, AT2G19582, PRF1, AT2G07255, GC1, AT2G19960, AT2G20080, AT2G20100, AT2G07265, AT2G20210, AT2G20230, PIA1, AT2G20635, AT2G20670, MAN2, EPF1, AT2G20940, AT2G20950, pEARLI4, MCM10, SYTA,
GRP2B, AT2G21210, AT2G21300, AT2G21340, XK-1, VHA-A2, AT2G07425, SFH3, RD2, AT2G21840, RAB7A, PROPEP6, AT2G07525, AT2G07535, AT2G22280, RABH1d, AGP2, SVP, AT2G22650, AT2G22660, NAI1, AT2G22795, AT2G22820, AT2G22821, GRF1,
AT2G22890, AT2G22905, NAGS1, AT2G22930, SCPL11, AT2G07855, scpl10, SCPL9, AT2G23060, CYP96A1, UGT84B2, AT2G23300, DEAR3, ICK1, AT2G23520, AT2G23755, BLH4, LYK4, CNGC6, AT2G23985, HHP3, AT2G07975, AT2G07985, AT2G07995, AT2G24240,
LRL1, AT2G24560, AT2G24780, COL3, AT2G24860, AT2G25210, AT2G25905, AT2G26160, CYP711A1, ARSK1, ER, AT2G26340, AR781, KT1, AT2G26690, AT2G26692, BAS1, AT2G08175, AT2G08180, AT2G26780, BASS2, PAP12, OTLD1, AT2G27420, AT2G27500,
AT2G27520, PD1, AT2G27830, AXS1, AT2G28130, FRU, AT2G08255, NCRK, AT2G28320, AT2G28390, AT2G28400, LBD11, AT2G28660, AT2G28690, PK1B, PUM3, TUB7, ENOC, AT2G29654, AT2G29679, CDC6, UGT71D1, UGT71C1, OTP81, AT2G29970,
AT2G30020, AT2G30150, AT2G30230, WRKY25, AT2G30362, NET4B, RPT2, WRKY21, AT2G30700, AT2G30740, AT2G30840, AT2G30850, AT2G30925, AT2G30930, AT2G30990, AT2G31018, ORP1A, TCP10, AT2G31130, MYB14, AT2G08435, AT2G31560, RABA5d, AT2G31730, AT2G31740,
AT2G31800, AT2G31810, AT2G32140, AT2G32150, GLR3.5, AT2G32415, AT2G32520, AT2G32550, ZFN2, ATP3, RLP26, HSP60-2, AT2G33220, AT2G33360, AT2G33390, AT2G33400, NAC041, AT2G33520, AT2G33585, CRL1, AT2G33830, AT2G08645, AT2G34010, TBL37, AT2G34110,
AT2G34123, AT2G34160, AT2G34340, CYP710A1, AT2G34580, AT2G34585, AT2G34610, ABCC2, AIR9, ACD11, AT2G34730, FAH1, ATL9, TO1, AT2G35140, AT2G08735, AT2G35637, PGSIP7, AT2G35859, AT2G08775, AT2G35880, AT2G35970, ABI5, SBE2.1, AT2G36440,
HRD, AT2G36570, AT2G36580, AT2G36690, AT2G36810, AT2G36815, XTH32, AT2G36930, PAL1, AT2G08850, AT2G37130, AT2G08870, ZAT11, AT2G37435, UMAMIT13, AT2G37470, AT2G37480, AT2G37520, AT2G37530, AT2G37650, FHY1, AT2G37750, AT2G38000, AT2G38010, AT2G08930,
AT2G08945, AT2G08950, AT2G38410, AT2G38420, AT2G08965, WRKY33, LTP2, AT2G38610, ANNAT3, AT2G38800, AT2G39130, AT2G09010, MIR160a, CCR2, MLO12, SNZ, AT2G09025, AT2G39260, AT2G39270, AT2G39360, TRM18, AT2G09050, ABCB6, AT2G39630, P5CS1,
MIR393a, WLIM2a, AT2G39920, ISA1, PXN, AT2G39975, AT2G40070, ATH9, AT2G40110, TBL28, AT2G09125, AT2G09140, AT2G40270, AT2G40400, AT2G40430, AT2G40480, KT2, AT2G40640, AT2G41160, GLU2, AT2G41250, AT2G09250, AT2G41312, BOP2, AT2G09260,
AT2G09265, AT2G41400, AT2G41475, SFGH, GPDHC1, AT2G41820, OXS2, AT2G42060, AT2G42140, AT2G42150, FBH4, AT2G09355, AT2G09360, AT2G42300, AT2G42320, AT2G42350, AT2G42365, AT2G42425, LBD16, AT2G42480, AT2G42485, MPK20, NAC042, PIF4, AT2G43150,
AT2G43160, AT2G43340, GLX2-1, AT2G43440, UGT74F2, AT2G43890, AT2G44010, AT2G44220, AT2G44300, AT2G44310, AT2G44360, AT2G44410, AT2G44600, AT2G09535, AT2G44660, AT2G44770, AT2G44930, ASG3, AT2G45040, SEC61 BETA, ATG8E, RAD51C, AT2G45290, BEN1, LBD18,
AT2G09620, AT2G09625, AT2G09635, DHDPS2, FLA8, GRF9, AT2G45720, BAM7, ROPGEF4, TRM13, AT2G46100, ABIL1, SPA1, AT2G46360, WRKY46, CNGC3, AT2G46490, AT2G09730, AT2G46535, AT2G46550, NST1, AT2G46780, ZAT, AT2G46890, POL,
PTI1-4, SPL1, MYB2, AT2G47210, AT2G47360, CAO, AT2G47485, MHX, ABCC4, DEG2, AT2G48030, AT3G01190, HB20, AT3G01513, AT3G01516, RGLG1, AT3G01740, AT3G01750, AT3G01850, AT3G01860, CYP94B2, AT3G01930, AT3G01940, SRG3, AT3G01075,
AT3G02120, ICME-LIKE2, AT3G02500, MEE31, STE1, TRXF1, AT3G02740, AT3G02750, GASA5, AT3G02890, AT3G02910, AT3G03000, AT3G03170, AT3G03240, AT3G03270, AT3G03272, AT3G03280, AT3G03460, CYP89A9, AT3G03550, AT3G03870, NAC047, SIP1A, GAPC1, AT3G04140,
AT3G04350, SUVR4, AT3G04640, AT3G04650, WRKY39, RALFL21, CYSD1, AT3G05390, AT3G05400, AT3G01665, AT3G01675, RLP32, RLP33, AT3G05670, U1.7, NF-YA2, AT3G05770, LON4, AT3G05835, ATSK12, AT3G05936, AT3G01815, PDK, SFR2, AT3G06590,
AT3G01885, AT3G06770, AT3G06880, AT3G06890, SGT, AT3G07025, PAP15, AT3G07310, AT3G07320, AT3G07460, AT3G07570, COL9, AT3G07870, AT3G02055, SCN1, AT3G07900, AT3G07940, PLC2, AT3G08520, AT3G08670, ATSIK, AT3G09010, AT3G09020, PYK10, MT2A,
PAH1, AT3G09570, PIP5K9, AT3G10020, AT3G10260, PUM4, SDP6, ASD1, MIR158a, AT3G10760, AT3G10815, AT3G10820, AZG1, AT3G11210, AT3G11580, NHL1, FLA18, AT3G11720, AT3G11780, AT3G11800, TET6, ITN1, DRT100, AT3G12620, SAP5,
AT3G12833, AT3G12835, AT3G12930, AT3G02635, AT3G13040, NiaP, AT3G13275, AT3G13277, WIP3, AT3G13435, AT3G13437, AT3G13440, DIN4, AT3G13480, FUS9, ABCE1, AT3G13650, AT3G13670, MIR823, BGAL1, AT3G02775, AT3G02805, AT3G13980, AT3G14067, AT3G14075,
LSM1B, AT3G14280, PME3, AT3G14560, CYP72A11, AT3G02995, SWEET2, TBL41, AT3G14880, AT3G15040, HCF243, AT3G15115, AT3G15350, AT3G15351, AT3G15356, MT3, AT3G15380, AT3G15440, AT3G15450, AT3G15530, AT3G15630, AT3G15635, AT3G15720, ROD1, NAI2,
PDX1.2, PDIL1-6, AT3G16117, AT3G16120, AT3G03225, AT3G16210, DELTA-TIP, PAB6, JAL33, JAL34, JR1, AT3G03345, AT3G03375, TPR2, RR1, AT3G17020, AT3G17350, YSL5, ENA, PAP17, AT3G17800, PYD1, AT3G17920, AT3G18170, AT3G03645,
AT3G03655, AT3G03675, ATSYTF, AT3G03685, AT3G03695, AT3G03725, AT3G03735, AT3G18640, AT3G03745, MKS1, PUB29, AT3G18773, ACT2, AT3G19010, AT3G19030, AT3G19035, AT3G19100, RBP47B, KRP6, AT3G03805, AT3G19340, AT3G19370, PUB25, AT3G19990, EHD1,
PYRB, AT3G20340, CPK9, JMJD5, AT3G20820, UCNL, NADK1, ACA9, MSR1, PGR7, AT3G21215, MKK5, 4CL5, 4CL2, AHP1, AT3G21540, UGT84A2, CERK1, AT3G04145, AT3G22104, FHY3, AT3G22180, IQD5, POP2, AT3G22220,
AT3G22810, CLL1, IAA2, AT3G23060, AT3G23080, AT3G23090, ETR2, AT3G23320, FAO3, CYN, AT3G23600, AT3G04565, AT3G04575, AT3G23690, AT3G23750, AT3G23880, AT3G24120, AT3G24180, AT3G24190, AT3G24420, AT3G04745, AT3G04815, ICK3, AT3G25400, LAG1,
AAPT2, AT3G25600, IDL1, CHUP1, AT3G25700, AOC1, AT3G25930, AT3G25940, AT3G26100, CYP71B20, CYP71B34, CYP71B35, AT3G26445, AT3G26460, AT3G05055, AT3G26720, AT3G26730, CCL, DRB3, CLC-B, UKL2, AT3G27355, AT3G27390, AT3G27520, ATN1,
ATPK7, AT3G27590, AT3G05275, MDAR4, NQR, UMAMIT45, UMAMIT44, CSLC04, AT3G05605, AT3G28940, NAC3, AT3G05705, CM1, SDR4, AT3G29375, AT3G30165, AT3G06295, AT3G42570, BPM6, AT3G43960, NEK6, CAF1a, NIT1, AT3G44326, PSK3,
AT3G44850, scpl48, AT3G45230, AT3G45310, AT3G45577, DOF6, NAXT1, EXLA1, ADF2, HERK1, TRFL1, AT3G07465, AT3G46630, PCL1, AT3G07545, RABA2c, AT3G46960, AT3G47160, ASN1, AT3G47341, AT3G07765, LHCA4, CDF3, TCP14, PYE,
AT3G07795, AT3G47670, AT3G47675, PUB39, AT3G47830, ALDH2B4, CEP3, AT3G48510, KING1, AT3G48760, AT3G48790, AT3G48980, AAE3, AT3G49000, AT3G49320, AT3G49330, AT3G49520, NAC062, AT3G49540, LSU1, RLP44, AT3G49820, AT3G49830, ARLA1C, LBD38,
AT3G49950, AT3G49970, AT3G50140, KICP-02, AT3G50290, AT3G50400, HR1, SNRK2.2, AT3G50505, CRK, AT3G08125, AT3G08130, AT3G50690, IDD2, CML41, AT3G50800, AT3G50810, COR413-PM2, AT3G50840, MUR1, AT3G08185, AT3G51180, AT3G51330, AT3G51360, AT3G08200,
AT3G51400, WNK5, AT3G08205, AT3G51700, AT3G51710, AT3G51730, G4, SAC8, CPK13, SULTR3;1, HSFA7A, AT3G51980, AT3G51990, AT3G52285, IQD3, AT3G52350, AT3G52360, FLA15, AT3G52460, AT3G52740, AT3G52800, FBA8, AT3G08330, UGT73D1, AT3G53250,
RS2Z32, AT3G53640, AT3G53650, AT3G53830, AT3G53930, AT3G53960, AT3G54100, PUMP1, AT3G54400, AT3G08390, AT3G08395, AT3G54440, AT3G54680, BME3, AT3G08430, AT3G54830, AT3G54880, MKP1, AT3G55290, PBL1, RTFL7, AT3G08515, AT3G55520, AT3G55570, P5CS2,
SZF1, CSLA14, AT3G56050, AT3G56080, AT3G56085, AT3G56200, AT3G56320, AT3G56330, AT3G56350, AT3G56360, AT3G56370, AT3G56390, WRKY70, AT3G56410, UMAMIT10, AT3G08715, AT3G56930, AT3G08795, CRD1, AT3G57030, AT3G08815, AT3G08825, ARR9, AT3G57060, AT3G57062,
BOP1, AT3G08915, CPK32, AT3G57540, NAGK, AT3G57570, AT3G57630, AT3G08965, AT3G58060, AT3G58560, AT3G59020, TT12, PIL6, AT3G59110, PRN, UTR6, IQD13, AT3G09245, AT3G09255, AT3G59910, GDI2, AT3G09265, AT3G59930, BGLU16, SHOT1,
AT3G60560, HAM2, MAP65-4, AT3G60850, MIR1888b, PP2-A13, MYB17, AT3G61300, AT3G61420, PIP1A, LHCA2, SLD1, POB1, AT3G61610, AT3G61750, AT3G61755, AT3G61790, AT3G61826, AT3G61829, AT3G61840, MIR166b, AT3G61898, NGA2, AT3G62000, AT3G62110,
AT3G09755, AT3G62200, TBL6, AT3G62400, AT3G62570, AT3G62640, RTFL14, AT3G63090, CYCP1;1, RANGAP1, AT3G09905, CSP41A, BIL4, TTA2, AT3G63510, HAM3, AT4G00163, LBD31, AT4G03535, CRCK2, RHB1A, RLK4, AT4G03585, AT4G03595, GPAT8,
TRM15, KEA2, FRI, AT4G00700, SK32, AT4G00810, AT4G00893, AT4G00895, ECA2, AT4G00905, CPL3, GBF2, AT4G01140, AT4G01150, AT4G01335, AT4G01400, AT4G01410, MYB55, AT4G01910, AT4G01915, NFU1, GPAT3, GATL6, AT4G04065, AT4G02360,
AT4G02370, SAG21, MIR2936, AT4G02480, AT4G02540, AT4G02620, AT4G02630, SULTR3;2, NET1C, AT4G04285, AT4G02715, AT4G02725, AT4G03135, AT4G03140, SYP123, AT4G04505, SRF3, AT4G04625, AT4G04340, AT4G04965, MSRB5, AT4G04925, NDB2, AT4G05070, AT4G05071,
UBQ10, IBR1, AT4G05590, AT4G05285, MAPKKK9, SAH7, AT4G08850, AT4G09500, AT4G09965, AT4G09970, AT4G10130, AT4G10140, NIP5;1, AT4G10820, AT4G10910, UGE5, AT4G10970, AT4G11020, TUF, AT4G11190, AT4G11211, CRK34, AT4G11550, AT4G12065, AT4G12220,
AT4G12230, CYP706A7, ENODL19, AT4G12890, scpl20, AT4G13050, AT4G13110, AT4G13130, AT4G13160, AT4G06010, AT4G06015, AT4G13245, LRX3, NIG, PRR2, AT4G14200, AT4G14290, AT4G14300, AT4G14380, AHL20, AT4G14490, AT4G14500, IAA14, AT4G06205, CLL2,
AT4G14746, NET1B, AT4G14819, AT4G14820, HSP1, OASA1, FdC1, CCT2, RTL1, PPDK, AT4G15545, AT4G15765, AT4G06335, RALFL33, AT4G16180, AT4G16190, SPK1, AT4G16380, AT4G16490, ACX1, AT4G16770, HB-2, AT4G17070, AT4G06675, RABB1a,
AT4G17280, NS1, TIP2;2, AT4G17430, AT4G17440, G3Pp4, AT4G17560, AT4G17610, AT4G17612, CBL1, AT4G17765, AT4G17790, AT4G17975, AT4G18030, AT4G18110, SSP4b, AT4G18150, KCO6, AT4G18180, AT4G18340, AT4G18395, LSH9, CIPK12, RABA1d, HSF A4A,
BEH3, AT4G06860, AT4G18970, AtS40-3, EDR2, AT4G19450, AT4G19670, AT4G19860, GALS3, AT4G20460, AT4G20470, AT4G20770, CML42, AT4G20820, AT4G20830, AT4G20835, AT4G20840, AT4G20860, TUB9, ZAC, AT4G21215, ATK1, PSBQA, AT4G07020, VAL3,
AT4G21570, AT4G21620, BGLU47, PRXR1, APR3, ISU1, AT4G22230, AT4G22290, ORP2A, AT4G22560, MYB85, CYP706A1, AT4G22790, AT4G22820, ESP, AT4G22980, GSH1, AT4G23530, AT4G23680, VAG2, AT4G07175, AT4G23740, AT4G07180, AT4G07185, AT4G07190,
NdhS, AT4G23895, AT4G07230, AT4G07235, AT4G07240, AT4G24100, VEP1, ACBP3, AT4G24231, AT4G07250, WRKY7, NBR1, FC2, AT4G24760, AT4G24805, TPD1, SHB1, TBL18, SAP10, AT4G25390, AT4G25433, LAF1, FIB2, AT4G25770, AT4G25780,
AT4G25830, AT4G25890, AT4G25900, CIL, AT4G26060, MEK1, ABI1, AT4G26130, AT4G26255, AT4G26380, AT4G26480, AT4G26483, CPSUFE, UKL4, AT4G07715, CIP7, AT4G27595, AT4G07905, BGLU9, AT4G27870, AT4G27875, AT4G27880, LLG3, AT4G28290, YUC8,
AT4G28840, AT4G28890, NINJA, AT4G28915, AT4G29103, AT4G08055, HXK1, PFK1, AT4G29310, DER1, PRF4, AT4G29440, AT4G08195, AT4G29690, AT4G08205, AT4G29700, MTO2, ORC5, AT4G29930, LCR63, AT4G30097, AT4G30100, HMA3, AT4G30130, VLN4,
HA2, RUXF, AT4G30370, AT4G30380, AT4G30390, GGP1, AT4G30620, AT4G30630, MIR5634, AT4G30750, AT4G30760, scpl29, AT4G31070, AT4G31075, AT4G31080, AT4G31130, AT4G31420, AT4G31430, AT4G31450, AT4G31650, AT4G08525, WIN2, WRKY18, AT4G31810, AT4G31875,
AT4G08585, AT4G08595, AT4G31960, AT4G32020, AT4G08665, AT4G32272, AT4G32290, CESA1, AT4G32480, AT4G32870, AT4G32930, GAMMA-VPE, GLDP1, EDA39, AT4G33120, AT4G33150, AT4G33160, AT4G08775, FAB1A, AT4G33440, AT4G33740, AT4G33905, OST1, AT4G33960, AT4G08865,
AT4G33985, ABF3, DML3, SK11, CAD5, ALDH3I1, HDR, AT4G34360, AGB1, CIB1, AT4G34540, GATA3, AT4G09015, AT4G34790, AT4G34810, ROC5, XDH2, AT4G34910, AT4G34920, AT4G35025, AT4G35030, HIPP25, AT4G35070, AT4G09075, AT4G09085,
AT4G35270, PIRL4, MRPL11, RKD5, LTO1, SEN1, STY17, RTFL6, PLDDELTA, FD, FBS4, CSDP1, AT4G36032, GATA7, AT4G36245, AT4G36270, AT4G36370, AT4G09315, AT4G09325, LCB1, AT4G36500, AT4G36530, BEE2, AT4G36550, AT4G36640,
HAM4, HOS3-1, AT4G09395, AT4G36945, AT4G36980, ACD2, AT4G37100, AT4G37220, AT4G37250, MYB73, AT4G37290, AGP18, SRFR1, HLS1, HHP4, SQE3, AT4G38060, PLC1, PIS2, FP6, AT4G38670, AT4G38690, AT4G38730, AT4G38840, SAUR15,
EDS5, VHA-A3, RD19, AT4G39195, EC1.4, AT4G39345, AT4G39420, CYP96A12, AT4G39630, GGT1, AGT2, AT4G39670, AT4G39795, MIR5658, AT4G39840, AT4G39838, AT4G39930, AKN2, SNRK2.7, AT4G40011, AT4G40030, LAC8, AT5G00735, AT5G00740, AT5G01250,
AIRP2, LECRKA4.2, AT5G00785, AT5G01710, AT5G01720, AT5G01740, AT5G01790, AT5G01800, AT5G00795, AT5G00800, AT5G01850, PCS1, FHL, AT5G02230, AT5G02330, AT5G02435, AT5G02440, AT5G00850, AT5G00855, AT5G02480, AT5G02580, CDL1, AT5G03010, IMPA-9, LPPgamma,
AT5G00905, CPUORF47, UBQ3, AT5G03250, AT5G03310, AT5G03330, RAB8C, AT5G03668, TRM28, AT5G00935, AT5G03870, AT5G04045, CYP84A4, NAMT1, DME, SIR, AT5G04730, ACR12, AT5G04750, AT5G04830, AT5G04840, AT5G04860, UBC22, AT5G05085, CEV1,
AT5G05180, AT5G05250, AT5G05300, AT5G05310, AT5G01115, AT5G05800, ATL43, UGT76C1, RBE, AT5G06280, 2-Cys Prx B, NF-YA10, ABCG22, WCRKC1, AT5G06700, AT5G07020, EMS1, AT5G07670, AT5G07820, AT5G07940, AT5G08060, MIR834, TCP11, AT5G08350, AT5G08520,
AT5G08580, SNRK2.1, ATAF2, EXL4, AT5G09620, IDL3, CESA5, MEF7, AT5G09960, AT5G10020, AT5G10070, AT5G10080, AT5G10190, RBK1, AT5G10525, AT5G10540, AT5G01825, AT5G10740, AT5G10745, AT5G10750, AT5G10770, CBSX3, CIPK5, MIR156d, AT5G10946,
AT5G10960, AT5G11000, AT5G11080, AT5G11420, AT5G11560, AT5G11565, NADP-ME2, AT5G01885, NDL2, KEA6, AT5G11810, AT5G11970, 5-FCL, AT5G13090, AT5G01985, GILP, AT5G13200, AT5G02045, JAZ10, AT5G13240, SMT1, ZIF1, AT5G13770, TBP1, EXO70C2,
NAC084, AT5G02135, AT5G14035, AT5G14110, AT5G14120, MPL1, IMD1, AT5G14230, AT5G14290, CXE16, AT5G14390, AT5G14690, AT5G14710, AT5G14720, AT5G14770, FDH, AT5G14920, SAG101, AT5G02335, TDP1, AT5G15175, AT5G15180, AT5G02345, AT5G15220, AT5G15320,
DND1, GAUT14, SP1L4, AT5G02485, AT5G02495, AT5G16120, AT5G16200, PFA-DSP5, AT5G16550, AT5G02555, KAN, AT5G17350, AT5G17460, AUG7, AT5G17630, AT5G02775, AT5G02785, WOX12, AT5G17820, AT5G17840, PSRP6, AT5G02835, AT5G02855, AT5G18005, SAUR19,
AT5G18015, SAUR20, SAUR24, AT5G18085, AT5G18130, GDH1, AT5G18310, AT5G18590, AT5G18650, BMY3, SPL7, AT5G19090, TSC10B, CLT1, AT5G19390, AT5G19740, TUA3, TUA5, emb2734, AT5G19875, GONST4, RPT6A, SPS1F, AT5G03155, AT5G03165,
XIK, AT5G20500, AT5G03185, COPT5, AT5G20660, AT5G20740, AT5G20885, MIR1888a, AT5G21100, AT5G21105, CIPK26, AT5G21900, AT5G22315, WRKY38, emb1211, AT5G22920, AAE17, MIR162b, TK1b, AT5G03575, SCPL34, AT5G23280, AT5G23340, AT5G03615, HMGB6,
CDPK9, AT5G03635, AT5G23680, AT5G23690, AT5G23820, TUB8, AT5G24000, AT5G24010, AT5G24230, MEB2, SS1, ABIL3, EMB2024, AT5G24710, AT5G24735, VSP2, AT5G24879, AT5G24880, CYP714A1, COL4, AT5G25210, AT5G03955, AT5G25360, AT5G04115, AT5G25930

Transcription factor: HAT22 (Homeobox-leucine zipper protein family)
